associative learning
Homo sapiens, Gene Ontology annotations

Learning by associating a stimulus (the cause) with a particular outcome (the effect).

Identifier: GO:0008306
Synonyms: classical conditioning; conditional learning; conditional response; Pavlovian conditioning
Parent terms: is a learning
Child terms with annotated genes: conditioned taste aversion (1); olfactory learning (1); visual learning (24); conditioned place preference (9)
Aspect: biological process
Evidence codes: IBA biological aspect of ancestor; IEA electronic annotation; IGI genetic interaction; ISS sequence or structural similarity

Genes annotated directly (8):
- APP (amyloid beta precursor protein): involved in, IGI with ComplexPortal:CPX-1134 (occurs in hippocampal formation) PMID:19118188
- CHRNB2 (cholinergic receptor nicotinic beta 2 subunit): involved in, ISS
- CLN3 (CLN3 lysosomal/endosomal transmembrane protein, battenin): involved in, ISS
- LGMN (legumain): involved in, IEA; ISS PMID:25326800
- SHANK1 (SH3 and multiple ankyrin repeat domains 1): involved in, ISS; IBA; IEA
- SHANK2 (SH3 and multiple ankyrin repeat domains 2): involved in, IBA
- SHANK3 (SH3 and multiple ankyrin repeat domains 3): involved in, IBA
- SLC6A1 (solute carrier family 6 member 1): acts upstream of, ISS (happens during juvenile stage); ISS (happens during juvenile stage; happens during prime adult stage)

Genes annotated directly: involved in, IEA (13):
ABL1, CLSTN2, NTSR1, EIF4A3, TAC1, TACR1, NRGN, RAPGEF3, GRM5, DRD1, UCN, PGRMC1, MECP2

Genes annotated directly: involved in, ISS; IEA (4):
RELN, BRSK1, MAP1A, DRD2

Complexes and other annotated entities (1):
- Amyloid-beta protein 42 oligomeric complex: involved in, IGI with APP (occurs in CA1 field of hippocampus) PMID:19118188; IGI with APP, UniProtKB:P49582 (occurs in hippocampal formation) PMID:19118188; IGI with UniProtKB:P70580 PMID:25390368

Further genes annotated to more specific terms (29):
ABCA7, ABCC8, ADCY3, CARTPT, CHRD, CREB1, DEAF1, DRD3, FOS, FOXB1, GRIA1, GRIN1, KIT, NDRG4, NETO1, NF1, NOG, OPRK1, PIAS1, PLN, RAG1, RGS14, SIGMAR1, SLC1A1, SLC6A4,
SYNPO, TACR3, TAFA2, TUBA1A
